Transcription factor: GLI1 (GLI family zinc finger 1)
Species: Homo sapiens
Database: ChEA3 tissue library, pancreas
Content: genes co-expressed with the factor in samples of this tissue

Co-expressed genes (300):
SCNN1D, TNS2, MAST2, CHRD, NOTCH4, AC255361.1, PKD1P6, TSC2, TEPSIN, MTMR9LP, TBCD, FAAP100, ADAMTS10, ADAM33, PHLDB1, ULK3, MAPK8IP3, UBA7, FLT4, NOD1, PKD1, NRBP2, WDR81, ZNF335, DMPK,
KANK3, MYO15B, SCARF1, CICP14, ZFYVE28, TCIRG1, ADCY4, ATXN2L, MXRA8, PIAS3, FBF1, TAFAZZIN, NCKAP5L, ARHGEF17, FAM193B, RP11-514P8.6, FHIP2B, RHOT2, TUBGCP6, SIX5, LZTR1, NFKB2, GABBR1, TNFRSF14, APBB3,
AL513122.1, TMC6, MMP17, ZBTB48, SIPA1, TMEM259, PILRB, GGA3, SLC12A7, HDAC7, ZMIZ2, MLLT6, RAB3IL1, XRCC3, CACNB1, INPPL1, SH3GLB2, CYBC1, AC138969.4, NOS3, DCAF15, SLC4A11, SIN3B, LIMS2, DGKQ,
SNED1, GLI2, PIDD1, SLC49A3, CLCN7, TRIM3, ITGA7, SBNO2, CDK3, TTLL3, CPT1B, PLA2G6, PNPLA7, OSBPL5, INTS3, HDAC10, USP35, CAPN10, HGS, KAT2A, ARHGEF1, UNK, TNXB, INO80E, IL11RA,
C1orf159, RTEL1-TNFRSF6B, HAPLN3, MIGA2, SH2B1, EML3, TYK2, MIIP, SPPL2B, TBKBP1, SIRT7, PLXND1, GDPD5, AGER, WASH2P, ENGASE, RP11-1212A22.1, TTYH3, CASKIN2, UBALD1, ATAD3B, CPSF1, INTS11, ATG16L2, PAPLN,
TEKTIP1, LRRC56, TRABD, BAHCC1, MIB2, ZDHHC8, E4F1, AC093838.4, TAF1C, TRAF1, ARFGAP1, DNAH1, NFATC4, HEXD, CEP164, ABCC10, NEURL4, THBS3, MAU2, PRRT2, LCAT, FHOD1, AGAP6, FCHSD1, TRIM47,
RHBDF2, ARAP3, MAMDC4, EME2, PACS2, LMF2, TAOK2, ARHGAP27, STK36, ZNF276, MAP3K11, TP53I13, LRP1, SLC8B1, NPEPL1, LZTS2, FRS3, DGKZ, RAB40C, OLFML2B, CACNB3, KANK2, CORO6, TGFB1I1, PHYKPL,
CENPT, ARHGEF25, NPIPA1, PARP3, REXO1, CARD10, EHBP1L1, CHKB-CPT1B, ABHD17A, WBP1, SBF1, GSDMD, PIP5K1C, TOP3B, KLHL17, DENND4B, RP11-566K11.2, INPP5E, ARRDC1, SLC26A6, TPCN1, ACAP3, ELN, LIME1, ANO8,
ARHGAP33, PFKL, DENND6B, PGGHG, DMWD, RFX1, ADAMTS13, STK11, MICALL2, RP13-104F24.1, PLD2, SGSM2, ATOSB, DOCK6, TMEM198B, MIER2, DVL1, STK25, ARHGEF40, KMT2B, PKD1P1, EXOC3L4, ABCD1, TNK2, TNFRSF25,
TTC31, LDB1, PCED1A, ACBD4, PPP1R12C, SEMA6C, SPSB3, SPNS1, EXD3, APOD, MT-ND5, RECQL5, NPIPB5, AC145212.2, RP11-274B21.3, ARHGAP39, PABPC1L, MYO9B, LAMB2, CAPN15, LMF1, BTNL9, MUS81, RP11-949J7.8, ABTB1,
SOCS3, RP11-680G24.4, WDR90, PLXNB1, PODN, SNAPC4, ANKRD13B, RHBDF1, PPIL2, GGT5, ANAPC2, NLRX1, STAT6, AGAP5, MZF1, ZSWIM8, POFUT2, AGAP9, ACCS, TMEM175, TNRC18, AEBP1, NUMBL, PPP1R16A, SLC39A13,
SLC9A3, LMBR1L, RGL2, RP13-104F24.3, PDE4A, GDPD3, MAN2C1, PLXNB2, FLYWCH1, HIC1, GRK2, AGAP4, FBLN2, SLC19A1, NFIX, NGFR, RFNG, POU6F1, EFEMP2, CROCC, SPRN, IL17RC, LRSAM1, SEPTIN9, PNPLA2
